PI3K/AKT Signaling In Cancer R-HSA-2219528
Homo sapiens, Enrichr library Reactome 2022

Set type: genes taking part in a curated pathway
Resource: https://reactome.org/download-data

Genes (105):
FGF1, HBEGF, RAC2, FGF5, VAV1, SOS1, BAD, FGF13, TRAT1, IRS1, FGF10, ERBB3, KL, KIT, CASP9, PDGFA, PIK3R3, GSK3B, RPS6KB2, MDM2, FOXO6, ERBB2, EPGN, BTC, LCK,
PTPN11, FOXO4, FGFR2, TSC2, ESR2, FOXO1, PIK3CB, PDGFRB, RHOG, MTOR, FGFR1, GRB2, NRG2, AKT1, PDGFB, FGF9, FYN, CHUK, CD80, AKT3, FLT3, MAPKAP1, FGFR4, FGF16, KITLG,
ERBB4, SRC, FGF4, FGF17, CREB1, AKT2, FGF7, GSK3A, CDKN1A, CD28, CD86, KLB, PDPK1, FRS2, EGF, NRG3, PTEN, EGFR, FGF22, PDGFRA, IRS2, PIK3R2, RICTOR, CDKN1B, FOXO3,
PRR5, FGF20, FGF6, FGF18, PIK3AP1, PIK3R1, FGF23, RNMT, CLSTN1, FGF3, FGF19, GAB2, AKT1S1, FGFR3, FLT3LG, RNASE1, ICOS, FGF8, PIK3CA, STRN, AREG, TGFA, NR4A1, MLST8, CD19,
NRG4, NRG1, PIGU, ESR1, EREG
